Organism: Homo sapiens
Source: Enrichr library Jensen TISSUES
Set type: genes or proteins expressed in a tissue or cell type
Resource: http://tissues.jensenlab.org/

Genes (10):
CCDC102B CSMD2 EGFR HIC2 MAU2 MIR645 MTRNR2L4 MTRNR2L5 TP53 TP53AIP1

Set: Head_and_neck_cancer_cell
